# PCBP1 (poly(rC) binding protein 1) (part 1 of 2)

Organism: Homo sapiens
Source: TFLink, small- and large-scale evidence

Targets (7314):
DDX55 TLCD1 SLC17A9 NPRL2 EXD3 RPS24 UBE2M SGSM3 TMEM94 EIF2AK2 PHF11 SNX3 PAFAH1B2 PRR5-ARHGAP8 PRSS22 MRPL54 MCM10 CCDC157 ROBO4 MRPL48 CAMK2B SRPRB LRRC36 FHL2 LRP11
SYT6 SEC14L2 SKIC3 PCSK7 JSRP1 TBCEL NIM1K TBCK CAP2 PRRT3 G2E3 ACVR2B ZMIZ1 MIDN SHB PCYT2 DZIP3 SAMD12 MED30 ACADM H2AC25 LUC7L HIGD1A AK8 E2F1
LRAT L1CAM FOS NCR3LG1 RPL28 XPO7 HDDC2 GATAD2B HOXC13 GINS3 WBP1 TM9SF3 SPAG5 ASL ZNF512 KIAA0753 DLX1 MPZ ZSCAN32 CPNE2 NFKB2 TIPARP ACAD11 SLC39A7 ZNF579
RNFT2 TMEM192 PRKRIP1 DENND4A INSR HAGHL TCEA2 HOXA3 UBE2E1 ECE2 PACSIN1 TOR2A HS2ST1 EXOSC8 ENOPH1 PPWD1 MRPS7 CAMKK2 ID2 AIG1 CLCN3 LZTS2 SNAP29 ACAP1 EMILIN1
ZSCAN21 MRPL16 STRAP CCDC136 RABAC1 FBXO2 NKX3-1 NUDC RAD51AP1 ARIH1 CENPT MOGAT3 PPP1R14A ZNF276 UBE2B ITM2C TINAGL1 RUNX1 RNASEK-C17orf49 INSRR KHDC4 LRRC74B PHF21A SLC38A10 ATP2C2
SPRY2 CCNB1 ABHD8 MPHOSPH8 HDGFL2 GSPT1 UBE2Z CFL2 PIP4K2B CENPA MORC2 PHF5A GAB1 ACTR8 SRSF11 MASTL RRM2 HP1BP3 NFIA REXO1 PMM1 DBX2 DUS2 ST8SIA1 SMIM17
TEX2 HNRNPUL1 DCAF8 GPHRB FANCG HACD3 IZUMO4 MPV17L2 CFAP20 TMED10 CSHL1 ZDHHC20 ZBED4 CATSPERE NMRK2 CNP DDA1 SLC12A5 LRP1 UNC119B ERBB2 OTUD3 CCDC107 RELA LY6G6E
NUP155 CFAP90 ZDHHC2 PUS7L EFCAB11 MRPL9 MEF2D CMTM6 CAPS2 RCOR2 PRTFDC1 SPAST ARAP1 CTSV GSK3B CLCC1 GNL3L GAD1 CXADR DNAJA4 WDR55 DGCR8 PHAX TMEM208 ZCCHC4
ENKUR PPP4R3B TNRC6B TMEM91 FASTKD4 VEGFB FGF22 SMIM22 LEMD3 SLC25A11 MIXL1 DIP2B MBD4 AR KMT5B NCSTN NEIL1 MDFI ANKRD45 AMDHD1 FAM149B1 SLC37A3 ANKS1A NOD1 CYTH2
ZNF71 IDNK VOPP1 KLK10 FUT2 SCNN1B TRIT1 ARMC8 PLA2G4C RMI1 H2AC11 OAZ1 PGM2L1 SORBS3 VRTN LSM2 IGFL4 COX6B2 CHMP1A IMPDH1 HDLBP CPE NUP88 GRIN2D PI16
ADGRE3 TAS1R1 NDUFAF1 ACBD5 SYCE1L RAB4B HCCS MVK SNRK HOXD1 SLC25A37 TP53BP1 KDM4B HAUS3 USH1G ZNF300 AMMECR1L GFM1 WDR24 GBA1 KRR1 GANC ZNF516 DEF8 MGAT4A
PPP2R2D ITGB7 NOX5 RRP1B FAM221A SNTG2 ARID1B CD72 PSMB1 TTC38 KCNJ11 PARP9 FANCI GATB EPHA5 SATB2 GNA12 ARHGAP45 TIMM8B RAD23B ZNF747 MRPL47 YBX1 SPRYD3 GATC
PRKN USPL1 LMAN2L CEP72 CCR10 TRABD DPH6 ADAT3 ABHD14A-ACY1 ST3GAL1 CCKBR CHGB THOC7 GREB1L FOXA1 TMEM92 ACAP3 PLIN5 ZCRB1 DGAT2 FUNDC2 TLCD3A PPIH KLF16 ZNF345
TRPV2 PALM2AKAP2 C2CD5 RFC5 PSME1 TTLL9 NDRG2 KAT6B SELENOF CCNA1 CDHR2 HIGD2A TJP3 MOV10 GAREM2 ASPDH ZNF852 POLL C9orf78 LIG4 PHF23 SP4 KLHL18 METTL18 SCAI
DZIP1 STOML1 FAF2 CNPY1 MYADM VIRMA PAN2 TMEM120A CPLANE2 TDRD1 ILF2 COMT PYM1 VPS33A C5orf34 ORC3 ZNF582 NXF1 CCDC120 THUMPD1 PPT2 SURF1 COL6A2 HEXD MFAP3L
PHOSPHO2 GBA2 STX18 HPN CEP70 SLC60A2 NIFK DIS3L ZNF3 RPS10-NUDT3 FBLN2 TCF7L2 LMNB2 GDI2 KCNJ10 LRRC34 WAS OBSL1 NOL6 CTU2 PSMD7 GOT2 C8orf82 ARB2A GHRHR
ZNF398 TRNP1 GPAM RPL38 POU4F2 UBE2V2 NKAIN4 ZNHIT1 TRAPPC3 TBX6 AGBL5 SACK1H FADS2 MFSD8 CCDC121 TXNDC15 ZDHHC8 C6orf136 CAMTA1 APOB ZFYVE16 ZNF24 ZNF875 HTRA2 NUP153
EIF3M EZR YAF2 MKRN1 RNF157 PSME3 ZNF419 VPS39 DHRS3 ITGA3 NIPSNAP2 STK31 PCBP2 CCAR2 ELK3 TP53I11 KLF13 PKP4 ZER1 NBEA NFRKB ARRB2 SYS1 TTC4 ENOSF1
PARPBP SMIM1 PEX14 LYRM9 ATG4C KBTBD4 SMIM15 ECE1 CDKN2A CLTC ZNF133 WBP2NL NECTIN3 DGKI DCHS1 AUP1 CCHCR1 XPO1 LOC441493 CSGALNACT1 CNIH3 ZNF211 SEC63 PAH ATXN1
FSAF1 SLC39A6 SPATA33 REEP6 ZNF821 MRPL53 METTL5 TTC21B JUNB KCTD16 NOP16 NFS1 HOXD9 SEL1L GAA EEF1A2 TBC1D16 ANXA3 SNTB2 ALG5 EVX1 KATNIP NLN ESF1 BET1L
SCNN1A CFAP119 SYTL1 CRPPA ARMC6 CSF3R MIEF1 SMYD2 PKIG HYCC2 IL17RA PROM1 KBTBD12 RNF145 HLA-F CMSS1 SPCS2 EBAG9 ARL16 ENO3 ORC5 BCAN RAE1 EFCAB12 TXNDC17
ZBTB8B LRRC4 RNASEH2A DRC3 MCM7 DZANK1 LIMK2 EPB41L4B GRM2 GRK1 SEC22C FAM184B SRC DERL3 MRPS23 LIMD1 PPP2R5E TNS1 TSEN54 PRPF6 MAP3K8 RPLP0 BID YWHAE TULP4
FST TRIB2 ZNF853 ASNS CASTOR3P TNRC18 ZNF451 CILK1 TTI2 NIBAN2 UBOX5 CPNE3 BCL9L SIPA1L3 KCNK12 MEGF9 CA8 ERCC2 HIVEP1 CZIB ARSG LRRC8B EIF2S2 ZSCAN30 ANKRD46
CDC14B SAP30BP RPS4X M1AP KCNK7 IFT88 NDST2 OGFOD3 CFLAR APPBP2 ALDH3A2 SLC25A14 TOPBP1 SLC16A5 CHST15 MTHFS TMEM230 ZNF625-ZNF20 KIF14 MVB12A SCRN3 POLR3E GTF2IRD1 EIF4G2 NFE2L2
MFSD2B RHBDF1 MCMBP EFS GNPTG TGS1 TAOK2 ELAVL1 PTBP2 OCEL1 WASHC2C NFIX EPM2A ZNF428 CEP63 LMF2 MAPK12 PABPC1L AK3 PKD1 STEAP1B TARDBP ERBIN SH2D2A MRTFA
TCF7L1 AGT COTL1 RLF HIPK1 RTEL1-TNFRSF6B IL32 OGA RPL19 GLIS1 OXR1 DCUN1D2 CYB561D1 ZYX RWDD4 KRTCAP2 NOA1 STX16-NPEPL1 MAN2B2 SMG1 ECEL1 DDX39B ZC3H6 PSMD12 PBLD
SGCE GKAP1 USP32 TSR2 ME2 PTOV1 CRELD2 RPL22L1 ZNF879 USP39 AK2 KIF21A ZNF35 SLC4A2 ZNF524 NUDT4B USP12 POP5 PAN3 STK17A DRC10 ATF7-NPFF RFX2 SACK1G SIRAL2
ANKMY1 CARM1 CHD9 AP1M1 PRKAB1 CHORDC1 FRYL CCDC30 RERE CRHR1 POC1A TAGLN2 RSRP1 MBD2 PPP4R2 KANSL1L FDFT1 TRPS1 BPNT1 TCIRG1 KIF20A MSH5 PLEC ZNF480 SLIRP
GDF15 MUS81 HAUS1 EEF1D KIAA0930 ZFYVE19 LHX1 PKNOX1 HHATL SZRD1 APOC3 CDK5R1 RUVBL2 TMEM217 TPM1 CELF5 C21orf91 TOMM5 AMDHD2 IKBKG ABCA13 PCM1 ARHGAP40 FAM222A MARCKS
ANKRD2 ID1 ZPR1 GLOD4 CREBRF PSPH VWA7 B4GALT1 FBLIM1 DDX21 C1orf53 LMX1B DLG4 PHYHD1 GRN TKT HYI PLCXD3 ERCC4 NUDCD3 NDUFC2 RHOB ELOVL2 GET1 AP3B2
MON1A IDH3B COQ7 PPP1R37 SET PROCA1 ANGPTL6 SAMHD1 FBLN7 CAST UBE2R2 COMMD9 ITM2B ACTR2 COBLL1 NAGPA SLC35E1 LIN37 TEX9 CD63 RPP14 ARPC5L GARS1 POLR2A TOB2
PIGL SLC6A12 NDUFB3 YIF1B HIPK3 ARRDC3 CBFA2T2 RFX3 SPATA17 BCL3 RCCD1 TMEM138 C1orf105 CDK5RAP3 CEP78 CCDC66 TRAM2 E2F2 PGAP3 UTP20 H2BC11 BRSK2 PTBP3 TPI1 EPB41L1
TTC19 ZNF564 PSD2 SUSD3 NFATC2 SBF1 DNMT1 VCF1 EXOSC3 MAEA EIF2B5 RLIM ATF4 GPHN CCNB2 SRSF7 TRPC4AP STAMBPL1 PRSS51 TNFRSF21 ZNF526 TTC7B MATCAP2 AVPR1B ZNF416
AMPD2 TMEM70 NOP56 TAMALIN SPIN1 RDH14 PCSK4 DHCR7 BRICD5 GABPB2 RNF139 PARK7 F8 SECISBP2L LSM5 PRR34 PLAUR PRSS56 ZNF600 ATP13A4 TESC PHIP NDUFS3 CLYBL WRNIP1
SMOC1 MCEE DPM2 TNXB PYCR1 TMEM176B SAMTOR FRG1 GALNT1 NMNAT3 DNAJC2 ADAMTSL5 TECPR1 CCDC61 NELFCD THSD1 POLDIP2 TEKTIP1 HARBI1 SCNM1 RTN4IP1 EPHB1 ABCF2 UQCC6 ARHGEF3
SMARCD1 ELK4 MRPS30 TSC1 UNKL TIMMDC1 COXFA4L2 ING5 TP53INP1 SH2D6 SPACA6 SEC23A SECTM1 SLC43A1 ANKRD28 RSPH3 CNN2 SPATA32 ABCA3 RNPEPL1 EHHADH GARRE1 PDE9A TRIM14 ANKRD39
EHD1 SAXO2 BOLA1 FOXI1 SERHL2 POU6F1 CCDC183 CALM3 TP53TG5 TP53INP2 RFT1 PDP2 CIP2A LYRM4 ATP6V1H NUDT18 PNO1 YTHDC2 SF3B6 SMPD3 GIT2 FOXRED1 APMAP VPS13D ADARB2
EFEMP2 TNFAIP3 RAB1B ADAM10 RIF1 BAHCC1 DEPDC1B CATSPERD MICAL3 KIF4A GIGYF2 ARID3B BCAM MICALL2 ENO2 CPAMD8 GTF2F2 DEPDC7 ATIC GDE1 RBM4B SLC19A2 ASH1L HUNK UBE2A
SOS1 DMGDH SNRPA EEF1AKMT3 DHX57 TXLNG TLL1 EIF2AK1 PDGFRB VPS25 SETD6 LRRC28 SPATS2 PWP1 SRM HOXD10 TTC6 CUL7 SNTA1 GUCD1 ITGA7 PSCA NUB1 MED6 DDX59
AACS CPSF3 XPO6 NGRN FAM228B TFPT ZNF574 AGK PPIF MGAT1 CYP26A1 KMT5C POLD2 SPATA24 ZNF780A AK6 MRPL34 ASCC1 HEATR5A UBFD1 MRPL11 CD2BP2 AP1S1 KCNB1 MED13L
GLUD2 GON4L NDUFA12 INTS6 PRR12 SMARCA1 NDUFV2 TPT1 RACGAP1 ZBTB17 TECR ABHD14A HDGF MTF2 GOLGA2 ITGB3BP RRBP1 ARHGAP20 PRR7 CCDC194 PDCD6IP CCDC126 COMMD3-BMI1 H2BC4 TEX10
EDC4 MRPS28 PLEKHM3 EMG1 LLGL1 FUOM UBE2E3 RNF187 SPOP TBKBP1 KBTBD2 SECISBP2 TMSB15A MTA2 GINS2 CAMSAP1 RBMXL1 HMG20B DSC2 DDX51 SSB CDCA5 FNTB NUAK2 GIPC3
ZNF765 UBA5 C2orf76 RANBP9 CERS5 TMEM42 RPS19 TASOR PPP1R9B GADD45B RUNDC3A POLR3K LMF1 TMEM54 DCTN6 CEP128 WDHD1 FOXN2 SPRED2 FAM3B SELENOW ZFR2 PJVK HJV DENND3
ZNF354B SPAG9 PTPN4 HES4 PES1 DENND1C C1GALT1C1L PABPC4 TRIM13 BTBD2 CEBPZ WSCD2 C2orf92 CDC16 NXPE3 EI24 SF1 SSTR5 CEP135 AMFR CXXC1 WARS1 FAM114A2 ZFAND2B MSTO1
MORF4L2 TOE1 TJP1 SLC4A11 ADAR SKA1 PALM3 ELMO2 PA2G4 ZNF746 KIF23 RCC2 SAXO1 C6orf120 NAGA LTN1 KAT2A LMAN2 MRPS17 HMGCS1 PVALEF BMP2K DENND11 FKBP4 GTPBP6
COMMD4 CIRBP CNOT1 TMEM243 COG2 PNKD EHBP1 PRKAA1 SON UNC80 MRAS C9orf43 RCAN1 GNG7 CMTM1 HMGB2 POMP ADGRL1 DUSP7 HOMEZ KHNYN ECI2 IL11 ZNF174 GPATCH2
SLC35G1 RABEPK RAB40B TMEM150A ZNF773 TMEM106B AP4M1 ZSCAN12 NBEAL1 CEP57 CCDC77 BAIAP2L1 RAB5IF RAD18 DCAF13 CHMP3 ZFP14 LAMTOR5 FDPS MED16 KRI1 CLSTN3 KDM5D FAM217B SLC38A6
ANO10 AP1B1 GPANK1 FBXL13 TCF3 RNF115 ZNF543 IGFALS DMAP1 BHLHE40 CEP131 MYO1C PHTF1 GNA15 BNIP1 HOMER1 PSAP PAX9 KIAA1755 ZNF337 PKM CWC22 NHSL3 HAUS2 C14orf93
CPT2 ERI3 WDR70 HOXA5 CCDC24 AKIRIN1 AURKA POU2F2 PPP2R2C SWSAP1 MCM5 MISP3 RNF31 GTPBP1 THOC6 ZDHHC17 TEPSIN ACSF3 MACROD2 TMEM248 CENPN SMIM8 MYH9 FBXO3 ZSCAN20
SYT3 CTR9 BFSP1 ZBTB4 UQCC1 ADGRV1 OTUB1 TRAK2 IGF1R SLC9D1 MEAF6 HERPUD1 MPZL1 LZTR1 NEO1 ATG13 RBM48 GEMIN5 NFYB ALAD CLIP3 RPL35 NCAPH2 ZNF616 MIX23
KDELR1 ABHD17C DROSHA KCNE5 CUL4B SMARCA4 CES2 PFAS THAP1 DCPH1 DAPK3 SNX27 POFUT4 ENTR1 CFAP99 ITPR1 KIAA0319L ZMYM1 RAD51AP2 PDE4A ANKRD16 ADGRF3 IGF2BP2 PICALM ARHGAP19
SPATA7 EGFL8 PAWR KDM4A TMCO4 GSTA4 PHKA2 SEMA4A PCED1A ZMYM5 ALMS1 HCFC2 PACRGL TBXAS1 SEC14L5 CWC15 MEGF8 PPHLN1 DERPC SHISA8 DRC11 TF GH1 HNRNPD TMEM201
DCAF5 CAPS ATOSB PEX39 SMG7 KARS1 XRCC5 RANGAP1 ZC3H12A CCNI PARP8 MARK3 ZNF550 PRP4K LUC7L2 GFRA3 TCP11L2 CLOCK OSBPL9 CPNE8 CALU ZCCHC2 DGKA CDK2AP1 FAM193B
MAG PTK7 HSP90AB1 ANO7 TTC23 CTDSPL2 CYB5D2 ZNF503 MZF1 TTF1 SPG11 DENND2B NFIB ATG3 ADAM11 USP2 LRRC45 GOPC USP8 RBM17 RBPMS TESMIN CHSY1 AHDC1 USP54
EML6 KIF15 MYBL1 EMX1 MBD5 DPYSL5 JRKL ZSWIM7 DNAJB12 UTP4 LMTK1 NOL3 SKIC8 PLCB2 PHYH PRICKLE2 TRIM17 MRPL30 TNFRSF18 IDI1 MDN1 DBNL SPSB2 THAP6 NAV1
RBM42 SRSF10 ATP6V1G2 IGF2BP1 EPS8L2 ROCK2 NSMF LRRC42 LYSMD1 SLC38A2 DAP3 SENP5 PEX2 BCAP29 DPYD AHRR AAK1 RABEP1 PPP4R4 GGT1 NECAP2 TBCC ERI1 TRIM32 KCNAB3
KIFC3 C11orf86 GCLM SCRT2 LUZP1 ZNF501 FIZ1 ADGRG3 SEPTIN12 SLC25A42 PANX1 VRK2 C1orf174 RBM38 UBIAD1 COX8C STKLD1 PDCD2 AMH MYO15B SLC29A4 MYO18A HIPK2 ITGA6 KSR2
FAM47E PROCR STARD10 INPP5B KCNH3 COA6 AP2A1 BDP1 KCNN1 PPP6R3 SRXN1 ARFGAP1 NKTR UPK2 GRTP1 MRE11 HNRNPM SLC30A8 UBALD2 SH3GL1 THOC5 ILF3 MRPS27 LRRC8A ELMOD1
CDC42BPA ACAD10 PRR5 RPS29 RPL36 ENSA RPP40 SRD5A3 RIT1 FKBP7 WDR73 RBPJL ZNF318 NYAP1 TXNL4B WDR25 HSPA4 NAA38 POP1 POU2F3 CUEDC1 LRRC9 SH3YL1 PRKCI CTNS
MMP17 ELL3 ERGIC1 YJU2B APH1B SCYL1 ATP6V1A TMEM129 SIK2 BUB1B WDR81 AAGAB CCT5 TMEM37 NDRG1 RPL29 ZNF408 DIPK2A PLXNB3 MAP3K11 ZBED11 ENG CHEK2 LAMP3 CCDC28B
RNH1 ARMH1 HDAC5 ZNF625 RNF183 TBC1D14 POMGNT1 EIF5B ITGA11 G3BP2 DAP OTX1 RSL1D1 STAT5B FOSL2 POLD1 ATP5MC1 FBXO30 ATPAF2 TM9SF4 CISD3 UCK1 MBNL1 NAPRT B4GALT3
GCNT3 UBAP2L FRMD8 OTULIN TMEM167B MFSD11 PELI3 CNOT2 TMEM177 RIPOR1 ARL14EP SYPL1 CA12 CEND1 HMCES EXOC6B SRCIN1 ZSCAN9 FAM78A TTC31 TGIF2 SFXN5 EIF3D POGZ WDFY3
FAM53A ATP6AP1 PRTG GSTZ1 COMMD6 GEMIN6 SRRM2 ZNF500 ADAMTS16 ARMC5 EPB41 PGM1 USP4 LRRC37A3 NAMPT ZNF584 CETN2 RANBP6 DDIT3 PUM2 LACTB ZC3H10 CHMP4A ZNF689 PCMTD2
DGKZ ZC3H14 CDK16 TTLL13 POLR3F NTMT1 SPAG16 ACYP1 PFKFB3 ZKSCAN8 STEAP2 HIKESHI DPF1 IL18R1 SIL1 TAP1 SH3D19 MTTP LOC730098 PGAP2 RPL26L1 TRBJ2-5 ST6GALNAC2 BRF1 FRAT2
HOOK1 C1orf122 GYS1 FBXO6 RPL23A RPS6KC1 RMDN1 RTN2 KLLN USF1 EEPD1 SLC25A21 ARFGAP2 CANX ZDHHC24 VEZF1 SDF4 VPS18 ENY2 HBS1L SLC5A6 MYLIP EXOC7 PPIA STN1
ZC3H11A NBPF1 CD68 SNRPD1 BAMBI TNIP1 HSPG2 SDHAF2 SIX4 VARS2 ARHGAP32 NKAPD1 ZNF420 EVA1A ZNF320 SDHC ATP4A CCDC63 RTN4R MED14 ACADSB ZCCHC7 IL40 ADORA2A GPC1
GEMIN7 PPP3R1 WDR11 FAM110A DAG1 SYNGR4 GTF2IRD2 NGLY1 TSR3 DLX4 WASHC5 CYP4V2 TSLIG3B PBX4 CHRAC1 PPM1G ZC3H12C XPC EGLN2 RBM33 WIPI1 PIEZO1 ADCY7 FOXJ1 TPRKB
STIM1 CDH1 DDX47 SLC12A4 ATXN7L1 SCAP FAF1 MIS18BP1 UHMK1 RALGAPA2 ITGB2 IRF7 MNAT1 ZNF799 ZNF184 PLXNB1 RPGRIP1L MVD EMC2 DKKL1 FUCA1 CDIN1 ZNF239 C11orf71 REST
H2AZ2 PHF20L1 DMWD PPP2CA KNSTRN FLII PLEKHG2 TIAL1 CSRNP2 MBLAC2 DRC4 PSMB8 ZNF432 MATN2 SLC35F6 ZNF606 SLC8A3 ANKRA2 SYP MFSD1 EXOSC9 SAP18 ARV1 ERBB3 ANKRD24
NPRL3 WDR4 ERLIN1 GINS1 NUP160 UBE2D2 ASH2L ZBTB35 FUT8 PTDSS1 BRD10 PDE4D TMEM67 NAT9 RCHY1 TIMM44 TMA16 DNAAF1 SMARCB1 NFKBID CASD1 SIRT5 FBF1 TATDN3 EIF2D
EPHX1 CHCHD2 CDYL2 PSME2 SEPTIN5 TMEM254 AVL9 TEKT3 PSMA5 LTBP4 SLC11A2 RNASE10 ATP7A ABT1 CAMKK1 PSMD1 B4GALT6 RNF167 KIAA1549 DNAH14 REX1BD ARHGAP42 WFS1 RUNX3 SELENOM
MTCL2 TRIM52 MMP26 PAAF1 CIRSR DDX56 B4GALNT1 NDUFA11 DHRS2 GPX4 CRYM PRIM1 BIN1 PHAF1 LIMS1 PCDH9 KYAT3 AGBL3 PABPC1 FAM13B RAB36 UBE3C HMGA1 PSMD9 KCNH2
CAPNS1 PIAS4 ZAP70 IRAK4 LONP2 ONECUT2 PTPN12 RBM7 CACNB4 EML3 ATF7IP2 DAAM2 NEXN POGLUT2 LARS1 ZC3H3 ATP6V1B1 RPS27L MCF2L IQGAP3 INHBE HEATR6 TANGO6 BAG3 MED22
SLC22A23 STRN3 SVOPL DMPK G3BP1 FAM221B NTN4 AJUBA PLPPR3 BOLA3 OAZ3 SLC39A8 PPP3CA MAN2C1 DPY19L3 EPSTI1 R3HDM2 RAB30 C1orf56 CIZ1 PSMD13 NCAN CHRNA2 VPS4B HAT1
CIPC MARCHF3 ALKBH7 CAPN7 POLR3G ACTR3B C9 ZNF865 FAT1 ZNF444 CRTAC1 PFDN2 EXD2 ASGR1 ETAA1 DCK VPS11 TAP2 AKAP9 MKS1 NDUFB11 ATP8B2 SDE2 CTNND1 GRID1
PLGRKT UBE2J2 PLCD1 PSMA2 CENPBD1P PALS2 KIAA1671 ARFRP1 G0S2 TPPP3 CDK13 FIG4 CARS1 TMEM18 MMP2 HSPD1 PIK3CA AP4S1 POLR2L PAK1 GLMP IL5 HOXA13 PBX1 NUP133
DOCK6 RAB11A ASXL3 FASTK SRRT HMOX1 MITD1 ZNF385A B3GALT6 HSPB1 NDUFAF3 INTS1 GABRA2 TRIM26 CASC3 KLHL23 UBE2H ZNF789 TTYH1 AARS2 TSSK3 SLC15A4 ALAS1 PILRA CCNDBP1
CATSPERG PHYKPL KLRG1 ZBTB12 RAB27A QNG1 UBR5 RPS26 MSANTD2 SLC35A5 CARD19 CDKL3 ZDHHC4 HPS1 ATP5MJ SEC61A2 ZCCHC10 CCDC51 MTRES1 TPBGL G6PC3 RIPPLY2 CRYGS RBM12 CEP152
TMEM185A IMPACT PEX16 HECA NOTCH1 ITCH RTN4RL2 SPRY4 ZBTB9 ECHDC1 GSTO2 SLC25A19 GRB14 TUT7 NAE1 UBE3B PAXIP1 SFT2D2 NIT1 GRK6 BZW1 ABCD4 DUSP18 SALL4 LARGE1
USF2 SNRPF CLTCL1 PACS1 MELTF KIF1B FCSK GOLGA8B ENPP3 SIGMAR1 POLR2B MSL1 SERBP1 DPY19L4 ZNF106 QRSL1 XRCC3 NBPF19 TLK1 ANKH TSG101 ETF1 PSMD5 PRRT1B PDP1
DNAJC16 NIBAN3 KALRN SLC16A2 GSDMD NF2 WDR90 WDR38 SNORC WASHC2A FNIP1 ARTN NUS1 MAT2A CTBS MRPS15 ALDH4A1 ATMIN FOXO6 PEMT FGF4 C2orf15 INSM1 GZF1 GRAMD2A
C1D C16orf95 CBR1 MAPKBP1 KCND3 BBIP1 ARHGEF25 PDS5A ZNF10 MBD6 DRC9 CSNK1G2 RCN3 POFUT3 SLC43A2 RNF34 TRAPPC2 CD37 PFKFB2 CLDN1 ATXN1L CHST3 NDRG4 WDR45 NUDT4
LYPLAL1 SFTA2 SIDT2 TXNL1 AFF4 KIF5A DYNC1I1 SFXN2 NFE2 SLCO4A1 SSBP1 BRSK1 CCT8 C6orf62 ATM NSFL1C IMPA2 MXD3 ASGR2 RHPN2 MAST4 STRIP2 ZNF358 CDIPT XYLT2
TANGO2 TSPAN3 FRMPD1 TAF5L VMA21 TJP2 TOMM6 BICD2 RBPJ ZYG11A TRIP12 DNAJB2 COLGALT1 SNRPD3 TNIP2 TTC9C MYCL DESI2 C14orf119 MED9 TBPL2 CNTD1 PPARA TXNDC12 FUNDC1
DNAJA1 IGSF11 KDM3A PNN ARL2BP MTDH SRSF8 MATK LONP1 FBXL14 NAGK GLDC M6PR EGFL7 LRP6 MSH6 SNX12 TMEM278 ACIN1 ANXA2 DYNC1LI1 GPSM2 PSMD4 ATOSA FANCD2
LGALS1 ZNF646 NR0B2 SREK1 RPL22 GTPBP4 NEURL3 FMNL1 ATG4A SNAP25 KAT7 PDZD11 STEAP1 ZNF57 MTPN RUNDC1 SOCS5 SINHCAF COQ10B ZBTB38 UBXN2B DECR1 RPL17 FZD2 SMPD1
NFE2L1 CSTF3 PLEKHO2 SEC14L1 SERPINA5 NAA15 CCDC25 VPS37A ZFAND3 MFNG ZC2HC1A LCA5L ATL2 GDAP1L1 ATXN7L3 ATP13A1 CTTNBP2NL CRYZL1 LAMC1 MYC GIPC2 AGFG2 IGBP1 ABHD14B PPP2R3C
COQ8B SULT1A1 IER5L MLLT6 NSMCE2 DLL3 SSBP4 PIK3R3 PIAS1 TMEM65 IST1 UBA6 SCO2 KPNA2 SLC23A1 INKA2 MCM3AP DHX30 RNPS1 COLEC11 SNX22 KEAP1 MAPK6 PRDM9 ST3GAL2
ATP6V1C1 PDCD4 GJC2 GGT7 BRAT1 CPNE1 PRCC RTL10 EMC3 FLT3LG CTU1 ERF ATAD3A TOP3B EIF5A2 SAMD8 DNAJC13 OGT MRM3 NCLN YME1L1 NR3C2 SCCPDH LDHD RPS9
ZNF790 MTARC1 RPAP1 BRIP1 LAMA5 DPH7 GRAMD1A AP1S2 CRLS1 BEAN1 BBLN PPP4R1 ERCC8 PRKCG FERMT2 NET1 LCLAT1 NPR2 TTC12 ARPC4 WARS2 MKRN3 MUTYH VDR BCOR
SRP72 SETDB1 DAB2IP IRF3 TMEM203 YIF1A TPTE GLI3 FOXJ3 GPR108 HSPH1 CLP1 DGUOK FIRRM KANK3 SARAF RBBP6 TTI1 SCAMP3 PRR14L NUP58 SPRED3 AKAP10 BBS2 E2F6
NKAIN2 PDK2 RNF7 CACHD1 FKBPL SGO2 TMEM232 CUL4A MIEN1 LPCAT3 LYPLA1 MAP2K7 P2RY11 SENP6 BHLHE41 MAP1A ZMYM2 LEF1 CDCA3 C6orf89 PITX1 ARL6IP5 ARHGEF11 DCAF6 SPPL3
MAK16 CST3 LMBR1L ATG7 ZBTB34 NOL11 CFAP210 ASS1 FBXO33 GFI1 SAP25 IL10RA EXOSC7 ING3 ACTR10 CHD2 RHOQ IFI30 SGCA FKBP2 APC2 FMC1 SYNCRIP MEF2A CSTF1
CKAP2 ITSN1 CTNNA2 DHX35 CLCNKB CDC34 GLI4 PRPF31 PLXND1 HMOX2 SCN9A GAS6 TBX21 STXBP1 SOCS2 INTS12 POGK RPS13 OTOP2 COL6A1 YWHAG FAM131A LRP10 QTRT2 DYRK1A
RUSF1 KDM5B MARCHF7 ENTREP3 ICA1 RPL9 HPS5 CCT7 ZBED5 MAGI1 UBC KLHDC1 SKOR1 NCBP2 FAM86B1 METAP2 NAT14 CLDND1 TARS1 ADRA1D ANKRD13A COPZ1 MMP23B TNFRSF1B CCN5
BIK PTRH1 RPL32 OLFM2 GNAL CTSH SNF8 PIGG AMER1 FRS3 FBXO34 SPDYC POLR3A SRRM3 DNAJC17 KLHL17 ITGAV DCTN5 MXI1 ZNF587 RTEL1 RGS12 STK11 MISFA RETREG2
ZW10 TTC39C ZNF687 NR1D1 SAP30L AHCYL2 GDAP1 MAD2L1BP NDUFAF7 TUBA1C TMEM50B GCC1 PCID2 DLGAP4 PPCDC GPBP1L1 TRMT44 PIERCE1 MAPKAPK5 EFNA3 PHETA1 SLC30A3 CYBA AP2M1 AAMDC
NABP1 STAMBP HGSNAT WDR5 ZNF620 PPP5D1P LEKR1 B4GALT2 TRPM2 LYRM1 SUPT3H RIN3 TMEM130 AKT2 TMEM245 MAGI3 SMYD4 TCTN1 GMNN VPS37D C12orf76 DNAJC14 LMO4 COX17 DIDO1
AMMECR1 RFX1 TRIAP1 SYNGAP1 RPL4 LANCL1 TACC1 SLC7A6OS ACAA2 PRKAG2 IRF2BP1 PGBD5 NUP98 GTF3C1 GLT8D1 GARNL3 PRKCSH ZNF513 SBK1 GCN1 CHD7 KLF10 DHRS1 ACSS1 WDR82
ERCC6L2 RPL7L1 PEX5 SLC9A5 UBA3 ECSIT NRAS INPP5A FRMD4B SRSF1 MRPS26 CMC1 MTIF2 PATL1 TADA1 CPEB2 RUSC1 UFD1 RIDA ZNF785 PGP PLEKHG5 SF3B5 DTX3L RPS11
OVOL2 SCRIB ATF7 ADD3 RPAP2 ANKHD1 HSPA12B CHD8 PPP6R2 GRSF1 ZSCAN16 CCDC18 ARVCF SUMF2 ACTR3 ATP2C1 ORC2 RPS14 CKAP2L VWA5B1 ZFTA POLI MYO18B ZNF605 EPS15
TMEM33 SUPV3L1 NIPBL ARID1A CCNG2 C4orf33 PTPRD ISL2 WNK1 ZNF236 PURG PLEKHM2 CTNNA1 ACTL6A ARMC2 CUTC AKAP8 NBEAL2 TMX4 TMEM168 GPATCH8 CACNG6 PTMS NDC1 CARMIL1
HAAO RREB1 ZNF775 TUBG1 HYAL2 TCF19 PAK2 GHR HDAC2 PRMT6 RNF114 BAG6 ERMAP SDCBP2 SLC8A2 NGEF MTUS1 ATG12 SYCE2 RNASEH2C ZNF468 PDHX NKD1 SKIC2 HDAC7
MYL5 ALDH5A1 ZNF138 CSNK2B RBM5 VIPAS39 U2AF1L4 NCAPD3 XPNPEP3 CCNE2 AKAP1 CACNA1A KLF3 TMEM260 DCAF4 LSR GRM1 BAZ2A COQ9 ZRANB3 MORN2 TEKT2 BCAR1 CCN3 GSTK1
KATNA1 NIF3L1 PFKL TXNRD2 BARHL1 LLPH ROMO1 RING1 HAUS8 CAP1 CORO7 MAF1 ALCAM PLPP1 NDC80 DAZAP1 SCARA3 RO60 IGF2BP3 CLN6 FLNB SMAP1 C17orf75 IFRD1 TMCO1
RAD21L1 RAB35 C8orf76 SLC39A4 TAF4 FBXO8 SERP1 CDKN3 PSME4 DDAH2 AGBL2 CTNNB1 VGF PNPLA8 HSPA1A PLEKHD1 TEAD4 PALB2 VPS13B HMG20A RASA1 ANKRD11 CNN3 LYAR MIB1
TMEM184A ATXN7 DHDDS TBC1D19 NPIPB2 BMP4 GTF2H2C MEX3A KHDRBS1 MAP3K10 CCNC ICE1 NMNAT1 ANKRD49 DOK2 RNF166 CTIF ATP5F1D FBXO11 GNB2 SEMA4C KCNK5 TPGS1 SLC38A5 FNDC3A
MRPL51 ARHGEF9 NLK NRDC THBS1 FZD7 DGKH ZBTB48 UBE2J1 ELANE PTP4A2 BMP6 SELENOI GCSH TAF15 IPO13 TMEM88 INO80B PSMB9 RABL2A H1-2 LENG1 SCAF4 TSPAN31 ANKRD23
IARS2 SMNDC1 LRP12 LARP4B TAF1C ZNF846 TLK2 STAU1 ELOC ACTR1B CDH15 TMED1 BABAM2 RTTN FAM24B CDK9 SYNRG BIRC3 SIX5 PLEKHA7 KDM4C JUP CFAP44 SLC26A11 WASF1
C1RL TMEM82 NR2F6 PUSL1 STARD7 FAM43A MAP3K12 MEF2B SLFN5 COPS8 MAZ SLC16A1 APBA1 TMEM79 MYBBP1A AHCY ANP32B SSX2IP ZNF672 FSIP1 KYAT1 JAKMIP3 LOX PCYOX1 HMGN1
PPDPF BCAS4 ZDHHC3 IVNS1ABP FGF18 MLLT3 ZNF251 HNF4A AGPS APLN ING2 MADCAM1 CFAP68 R3HDM1 KCNU1 HACE1 STRIP1 SS18 SMUG1 ZMIZ2 MTNAP1 AIMP1 BPHL PTEN CROT
ZNF766 TWIST1 NUP214 DOLK ERVK3-1 MIA2 PIGC FOXD1 SGF29 PITX3 CCDC142 BEND6 ABTB2 COQ5 CAPG CLIP2 DYNLRB1 CARMIL2 MNT TIGD4 TMEM200B SLC35F2 PSMD3 HELZ2 TSPAN7
MYLK PI4KA CDK18 GPRIN1 CHRNA5 KIF16B MTX3 TCL1B UNK CDV3 PDPK1 NT5C3B LRRC32 SLC7A6 YIPF5 CTF1 ROR1 SNRPN TZMP1 CMTM3 ZC3H7A ARMH3 GHDC RNF144B PGRMC2
SAMD3 BSG WBP1L CDCA7L ECD PIP5K1C LEPR ADPGK SCLT1 CLDN16 IQCK CEP95 WNK4 RHNO1 ARHGEF39 MTERF1 AADAT EIF2B4 TSPAN4 CCDC146 SMARCD2 CCNL1 PLK3 ACVR2A IL11RA
SUMO1 TBC1D2 ING4 TMEM41A TMEM51 PMEL PFN4 SDR39U1 CATSPERZ HNRNPA0 RBM18 CDC25C ARRB1 VPS16 WLS CEP41 KLHL32 AARS1 CGN NELFB CHCT1 EXO5 SOX17 NPHP1 ZFX
NAA10 SELENOH SIRT6 REXO5 MRPS21 ARID4A DHX58 WRN DLG5 FXYD3 ICE2 PTPRH MZT2A RFC2 NPDC1 RAD51D EIF2B1 ARMH4 SHF GRPEL2 GRK4 DBI RIC8A ZNF761 ARL1
PLCB1 ANGEL1 CDK19 HNRNPLL SLC46A1 C1orf159 TRIP6 THAP12 IRX6 NKAIN1 RAD23A AKAP11 CRAT TH SRBD1 ZDHHC21 CHEK1 COA4 NOD2 PIP5K1B EPHA1 TMEM59L SPATS2L DOHH MTERF4
ARF4 AKT3 NRBP2 BICD1 CMTR1 NMD3 CARMIL3 NDUFB10 H2AC20 ASB3 ZNF843 CENPU HLCS LARP4 STT3A MYG1 FXR2 KCNQ5 PRKACB LGR6 ZNF791 C2orf42 SPIN3 PDCD1 MACROD1
INF2 PEX13 SMCO4 SH2D4A CLN8 E4F1 UBE4B CARS2 SETMAR PFKM RPL31 DKK1 GOLPH3 ARHGDIA SMARCA2 LTAP1 NEK6 C2orf68 SKIL SRCAP SYAP1 ZFYVE21 GOLM2 CCDC86 USP48
TRMT61A SRP9 HDAC1 CLIC4 LGALSL PRR5L VBP1 PSMA7 MPV17L TMEM45A IL22RA1 NDUFS5 SCAMP1 HOXB7 HNRNPF PABPN1 CCDC9 RNASET2 SPNS1 PKMYT1 SLC39A3 RPL30 MUL1 PPP2R3B CASP2
NFAT5 CPSF2 STAP2 RAB4A PORCN TMED9 ACTA2 NRIP1 SLC2A1 TIMELESS CCDC88B TUBGCP4 UBE2E2 PON2 C6orf47 ZNF837 PAXX KATNAL1 ZBTB37 WAPL REPIN1 C19orf25 SORCS2 RASSF5 FASTKD5
PIM2 TMPRSS6 TRAPPC5 SFT2D3 POMK CTHRC1 TXNDC9 ARFGEF1 MDGA2 CEP55 PIGP DICER1 ARHGEF7 RINT1 TCP1 PPARG RPAIN RAB11FIP5 PMAIP1 CALB1 WDR33 ZNF787 CENPK JUND HOXA4
RFWD3 TTC3 LAMB2 PIGW RNF111 SDHAF3 METTL2B SLC22A3 CECR2 MAGOH SPI1 MTRFR INO80E COL9A2 CIC SMAD5 PSMC3 ADCY6 ARPP19 GAB4 TNFAIP8 SBNO2 EIF4EBP2 DNAJC25-GNG10 FZD1
ANO3 ZFAND2A PSMC2 ANTXR2 RRM1 WASHC4 RDH13 ZNF836 SEC11A SARS2 ACHE MKNK2 CSRP1 VASP LRMDA PARP11 EFTUD2 ECHDC2 IQGAP2 FAM89B KANSL2 PDLIM2 TMEM39B DCXR WDR83
ZYG11B DCUN1D1 DMTN ARRDC4 COX20 ZNF528 TM6SF1 PPP1CC TMEM214 EPN1 ZNF628 KIAA1586 CAMK2D SLC5A3 UBA7 EXOC3L4 CNTN5 TMEM198 RPAP3 CYP46A1 NIPAL3 DNASE1 WDR59 SRA1 PRRC1
DRG2 ZNF845 ZNF841 BCL7B CARHSP1 TBCB PPP2R5D MRRF SLC13A5 ATXN7L2 EXOC5 PRMT1 NAPA LRRC59 CHD1 ZFPL1 TPX2 PPM1B PGAM1 SCT RIBC1 TIGD1 ACADVL RMC1 B3GALT4
ZBED6 KANSL3 WDR31 LRCH4 SLC35C1 TIMM17A LDB1 FARS2 DOCK11 ZEB1 RCAN3 HPF1 NDUFAF4 FANCE GLTP MTERF2 XKR6 CRMP1 TBP PHF1 FTO PYGO2 TTC13 YTHDF2 CLDND2
TFAP2A MTG1 ODAD2 THEM4 TPRN THAP8 TBC1D12 UNC50 FCHSD2 PPP1R3C TMCO6 MYOM2 PPP2R2A YIPF1 HARS2 CHID1 TCEA1 PEG10 METRNL EGFR GIPC1 YPEL2 UNC45A MED23 DCAKD
MEIS1 IRF2 LITAF CNTNAP2 CDK5 CHMP4B PSEN2 MEX3D NKIRAS2 RALB PTPRK CYFIP2 DNTTIP2 VTI1B NETO2 PAIP1 TOLLIP CBX8 NDUFA13 ZNF202 FNBP1 EEIG1 ANXA2R ALG13 RRP12
CYB5R3 ZNF142 C19orf38 PNPLA3 PIGU TRMT10A CASP9 RMP64 NECAB3 RAB18 RHBDL1 GPC2 DYM ADCY4 ABHD13 SPC25 ARHGEF10L DOC2A UBE2I METTL27 SYT7 LILRB3 USP25 TMTC2 TAB2
MRPS34 UBR7 MLEC GAPDH SLC3A2 SNRPB2 DNER ARAF SP3 BIN3 ZNF548 MYO1F MRPL58 UBE3A SYT5 ALKBH6 SPTLC1 PRELID3A SETBP1 MIA3 CAMK1D DHPS WHRN ZBTB45 C18orf32
SOX12 KLHDC8B WDR45B RNF38 FAM135A UBE2L3 FAAH ZBTB44 NLRC5 SLC38A9 FBXO5 TRNAU1AP EPS15L1 TCF24 RNF216 GLUL TRERF1 KICS2 UTP15 IL6ST SMC3 SLC25A12 SLX4IP MTMR14 GTF2H3
CRELD1 CD2AP STX16 TDP1 ZNF596 ANGPTL8 WWP2 STK32B CHPT1 PTMA NICN1 ZFP90 TSPAN14 RAB5A HPS4 ACVR1 TCAIM IDH1 BRPF3 FOXM1 QKI SELENOS ASPSCR1 CELSR2 HSD17B6
POLR3B AMN RASL10B SEMA4D SEMA4B FGF7 NSUN5 SOCS3 SLC16A7 GVQW3 GADL1 ALKBH1 TSC22D4 EPHB6 SWT1 TOP1MT NDUFC2-KCTD14 KDSR INO80C PLCL1 TNFRSF10B NAP1L4 HMGN2 AIDA TM9SF2
RPP25L CLDN6 LOXL3 C12orf42 NFKBIB BRF2 ERMARD SDHAF4 DOCK9 CDK5RAP1 SORD SDC1 FGD4 METTL9 PCNX4 LBX2 LSM8 RPL5 SOX7 NOS3 TTBK1 UGP2 KIDINS220 PAXBP1 CLLU1-AS1
ARCN1 GADD45GIP1 RNF225 NFKBIL1 CTSB MROH8 HSPA1B UBAC1 NRDE2 MEPCE STIP1 NF1 PLEKHN1 SUN2 MMADHC SERTAD3 MRPL3 NFIL3 LAP3 MARF1 MRPL39 IFNAR2 CAPN1 TMEM62 RECQL4
CCDC88C ZNF639 PRKCB LPCAT4 INTS9 METRN SH2B1 SPON2 GTF3C5 METTL21A CYTH1 PDS5B LHFPL2 PSMC4 FNBP1L EEFSEC POLR1G PPP3CC PIP4K2A NCAPD2 NABP2 RBFOX2 ENOX2 NEDD8 TPRG1L
DOK5 P2RY2 STX6 EPHX2 TRIM29 KCTD21 CSNK1G1 XXYLT1 WASF2 ATP5F1A ANKRD36 BZW2 MOCS2 UBXN10 RAB3C NEU1 SMARCAL1 GRK3 SAPCD1 CRIPAK PRSS27 KLF11 CRAMP1 B3GAT3 LRIG3
WWP1 ESPN TMEM179B FASTKD1 FAM131B VWA1 ADAMTS17 STK3 PIDD1 USP14 PHLDB1 TMEM106C TFIP11 BTBD10 TBC1D15 INAFM1 MRPL1 MARCHF10 DAO MAP2K5 RRAGC LZIC PRDM10 LARP1 SNAPC5
RB1 ZNF507 TXNIP FTCD THUMPD2 HERC5 UBE2F-SCLY RAB43 ABCB6 C1orf167 SLC16A11 IFNGR1 CCP110 EHBP1L1 GALNT7 ATP1B3 EIF4EBP3 AGPAT1 RECQL5 NONO TCAF1 ITGAE BRI3 ZFAND1 VAPA
SLC25A26 FBXL4 TBC1D10B BIRC6 AMOTL2 DNAH2 MARS1 HEXIM2 B3GNT8 PER2 AMT SPSB1 PRKDC ASXL1 XTBD1 SNU13 ACKR2 NRXN2 SHKBP1 BRCA2 SLITRK2 HSPB9 SYN1 ZXDC NEK9
ADM ARHGAP8 PFN1 PADI2 ANKAR ACSL1 NEK8 PBK USP22 ZWILCH EEF1A1 LYL1 CLASRP LPCAT1 TAF9 SLC39A9 ZNF527 SH3BGRL3 TMPPE TGIF1 TMX3 METTL15 OGFR DUSP1 SPG7
FRAT1 ANKHD1-EIF4EBP3 ZNFX1 ZDHHC9 MED8 SMAD2 ERICH1 BCL9 IGF2R CALR3 KCNH5 GNL1 ZNF343 GOLGA4 MAP3K9 PARVA NAGLU CENPP KCNQ2 ZNF827 ZNF653 H2BC12 BAHD1 NXN LYNX1
RHPN1 STAG3 B4GALT7 FYTTD1 NUDT21 NOTCH2NLA PDIA4 RBFOX3 NPL DNAAF5 RNF227 HEPN1 SLC48A1 WHR1 PATZ1 IGSF8 TIGD6 USO1 TRIP4 ATF5 NDUFC1 ZNF410 CREB3L4 ZNF586 ABCC8
NAALADL1 ANAPC1 PRCD PPP6R1 GSTCD FRMD6 AGXT UIMC1 MAP1S DCLRE1B KMT2A UBAP2 SHBG PIGT HSCB MAP2K1 PPP2R5A TTC27 TOP2B XRCC2 TRAK1 PCGF2 INTS8 KDM5C ENTPD8
ZBTB41 TLE6 ECRG4 GUF1 PARD6A SLC16A12 BAIAP2L2 DNAJC25 POLR2G MRPL14 SLC39A10 DCTD SELENOO PGAP1 STX1B FAIM BIVM CDR2 NAA20 GMPR DCTN2 TBL1XR1 SKA2 SFPQ STYXL1
CDK5RAP2 DGKE PRICKLE4 CASZ1 PPP4C LRRC23 MAP2K3 C18orf54 INTS14 TRAPPC2B TENT2 CCDC85A KCTD14 ABHD16A MYCBP2 EHD4 MDC1 LIN54 COPE RPH3A SNAP23 ZC2HC1C SMC1A SPIRE2 RHEB
